# fungal-type vacuole lumen

Organism: Candida dubliniensis CD36
Source: Gene Ontology annotations
Aspect: cellular component
Evidence codes: IEA electronic annotation

The volume enclosed within the vacuolar membrane of a vacuole, the shape of which correlates with cell cycle phase. An example of this structure is found in Saccharomyces cerevisiae.

Genes annotated directly (3):
- APE2 (metallo-aminopeptidase): located in, IEA
- AMS1 (alpha-mannosidase): located in, IEA
- LKH1 (bifunctional aminopeptidase/epoxide hydrolase): located in, IEA

Identifier: GO:0000328
Synonyms: lumen of vacuole with cell cycle-correlated morphology
Parent terms: is a vacuolar lumen; part of fungal-type vacuole
